# dipeptidyl-peptidase activity

Organism: Aspergillus nidulans FGSC A4
Source: Gene Ontology annotations
Aspect: molecular function
Evidence codes: IBA biological aspect of ancestor; IEA electronic annotation

Catalysis of the hydrolysis of N-terminal dipeptides from a polypeptide chain.

Genes annotated directly (4):
- ANIA_09372 (uncharacterized protein): enables, IBA
- ANIA_10540 (dipeptidyl-peptidase III): enables, IBA; IEA
- dapB (protein ste13): enables, IBA; IEA
- dpp4: enables, IBA; IEA

Genes annotated directly: enables, IEA (5):
- ANIA_06661 (uncharacterized protein)
- ANIA_05466 (uncharacterized protein)
- ANIA_06743 (uncharacterized protein)
- ANIA_08476 (uncharacterized protein)
- ANIA_07789 (CocE/NonD family hydrolase)

Identifier: GO:0008239
Parent terms: is a exopeptidase activity
